Organism: Homo sapiens
Source: Enrichr library Orphanet Augmented 2021
Set type: genes associated with a disease
Resource: http://www.orphadata.org/

Genes (101):
- LAMA3 (laminin subunit alpha 3)
- C11orf52 (chromosome 11 open reading frame 52)
- PTPN21 (protein tyrosine phosphatase non-receptor type 21)
- ITGB5 (integrin subunit beta 5)
- ASAP2 (ArfGAP with SH3 domain, ankyrin repeat and PH domain 2)
- LAMC2 (laminin subunit gamma 2)
- PTPRF (protein tyrosine phosphatase receptor type F)
- LAMB2 (laminin subunit beta 2)
- CDC42BPA (CDC42 binding protein kinase alpha)
- PCDH1 (protocadherin 1)
- PKP4 (plakophilin 4)
- TNFRSF21 (TNF receptor superfamily member 21)
- ARHGEF16 (Rho guanine nucleotide exchange factor 16)
- CBLC (Cbl proto-oncogene C)
- IRF6 (interferon regulatory factor 6)
- GRB7 (growth factor receptor bound protein 7)
- MET (MET proto-oncogene, receptor tyrosine kinase)
- MAL2 (mal, T cell differentiation protein 2)
- PPL (periplakin)
- NAV2 (neuron navigator 2)
- CLDN1 (claudin 1)
- KCNK1 (potassium two pore domain channel subfamily K member 1)
- CNOT12 (CCR4-NOT transcription complex subunit 12)
- TMEM54 (transmembrane protein 54)
- NCKAP1 (NCK associated protein 1)
- CADPS2 (calcium dependent secretion activator 2)
- SEMA3F (semaphorin 3F)
- PKP2 (plakophilin 2)
- CEP170B (centrosomal protein 170B)
- S100A16 (S100 calcium binding protein A16)
- FLNB (filamin B)
- MYO1C (myosin IC)
- LAD1 (ladinin 1)
- KIAA1217 (KIAA1217)
- NHSL3 (NHS like 3)
- NHSL1 (NHS like 1)
- TM4SF1 (transmembrane 4 L six family member 1)
- CDC42EP4 (CDC42 effector protein 4)
- CTNND1 (catenin delta 1)
- SDC4 (syndecan 4)
- BCAR1 (BCAR1 scaffold protein, Cas family member)
- MYO6 (myosin VI)
- SHB (SH2 domain containing adaptor protein B)
- EPHA2 (EPH receptor A2)
- EGFR (epidermal growth factor receptor)
- GNG12 (G protein subunit gamma 12)
- HDLBP (high density lipoprotein binding protein)
- TINAGL1 (tubulointerstitial nephritis antigen like 1)
- RRBP1 (ribosome binding protein 1)
- CTTN (cortactin)
- SOWAHB (sosondowah ankyrin repeat domain family member B)
- PKP3 (plakophilin 3)
- DSP (desmoplakin)
- MAOA (monoamine oxidase A)
- CTNNA1 (catenin alpha 1)
- ITGB4 (integrin subunit beta 4)
- CGN (cingulin)
- TOM1L1 (target of myb1 like 1 membrane trafficking protein)
- ADCY6 (adenylate cyclase 6)
- VWA1 (von Willebrand factor A domain containing 1)
- CARD10 (caspase recruitment domain family member 10)
- LGR4 (leucine rich repeat containing G protein-coupled receptor 4)
- S100A14 (S100 calcium binding protein A14)
- TANC1 (tetratricopeptide repeat, ankyrin repeat and coiled-coil containing 1)
- MYO5B (myosin VB)
- TMEM125 (transmembrane protein 125)
- DOCK1 (dedicator of cytokinesis 1)
- EPAS1 (endothelial PAS domain protein 1)
- UNC13B (unc-13 homolog B)
- CTDSPL (CTD small phosphatase like)
- PARD3 (par-3 family cell polarity regulator)
- ATP1A1 (ATPase Na+/K+ transporting subunit alpha 1)
- PLXNB1 (plexin B1)
- KIF1C (kinesin family member 1C)
- DAG1 (dystroglycan 1)
- BCL2L2 (BCL2 like 2)
- LRIG3 (leucine rich repeats and immunoglobulin like domains 3)
- PPIC (peptidylprolyl isomerase C)
- KCTD3 (potassium channel tetramerization domain containing 3)
- LAMC1 (laminin subunit gamma 1)
- SEPTIN10 (septin 10)
- TJP1 (tight junction protein 1)
- NET1 (neuroepithelial cell transforming 1)
- JUP (junction plakoglobin)
- SHROOM3 (shroom family member 3)
- TRIP10 (thyroid hormone receptor interactor 10)
- KRT19 (keratin 19)
- AMOTL2 (angiomotin like 2)
- TJP2 (tight junction protein 2)
- KIAA1671 (KIAA1671)
- EPB41L4B (erythrocyte membrane protein band 4.1 like 4B)
- CDC42BPB (CDC42 binding protein kinase beta)
- DOCK6 (dedicator of cytokinesis 6)
- CYFIP1 (cytoplasmic FMR1 interacting protein 1)
- PTPRU (protein tyrosine phosphatase receptor type U)
- ITGA2 (integrin subunit alpha 2)
- AFDN (afadin, adherens junction formation factor)
- YAP1 (Yes1 associated transcriptional regulator)
- SH3D19 (SH3 domain containing 19)
- FERMT1 (FERM domain containing kindlin 1)
- RHBDF1 (rhomboid 5 homolog 1)

Gene set: Progressive familial intrahepatic cholestasis type 4 ORPHA:480483
